# cellular response to calcium ion starvation

Organism: Macaca mulatta
Source: Gene Ontology annotations
Aspect: biological process
Evidence codes: IEA electronic annotation; ISS sequence or structural similarity

Any process that results in a change in state or activity of a cell (in terms of movement, secretion, enzyme production, gene expression, etc.) as a result of deprivation of calcium ions.

Genes annotated directly (4):
- ALB (albumin): involved in, IEA; ISS
- MCU (mitochondrial calcium uniporter): involved in, IEA
- MICU1 (mitochondrial calcium uptake 1): involved in, IEA
- SMDT1 (single-pass membrane protein with aspartate rich tail 1): involved in, IEA

Identifier: GO:0072732
Synonyms: cellular response to calcium starvation
Parent terms: is a cellular response to starvation
